PMC4593735 F1
Homo sapiens, Enrichr library PFOCR Pathways 2023

Study: PMC4593735
Set type: genes read from a pathway figure of a published paper
Resource: https://pfocr.wikipathways.org/

Genes (11):
IRF1, CGAS, IRF7, MAVS, NLRP3, MYD88, RNASEL, IRF3, TBK1, IFIT2, EIF2A
